Gene list: regulation of myeloid leukocyte differentiation (GO:0002761)
Species: Danio rerio
Database: FishEnrichr library GO Biological Process GeneRIF
Set type: genes linked to the term through PubMed papers that mention both

Genes (12):
- ak2 (adenylate kinase 2)
- mpx (myeloid-specific peroxidase)
- runx1 (RUNX family transcription factor 1)
- meis1b (Meis homeobox 1 b)
- myd88 (MYD88 innate immune signal transduction adaptor)
- irf8 (interferon regulatory factor 8)
- gata1a (GATA binding protein 1a)
- pak4 (p21 protein (Cdc42/Rac)-activated kinase 4)
- spi1b (Spi-1 proto-oncogene b)
- cebp1 (CCAAT/enhancer binding protein (C/EBP) 1)
- tal1 (T-cell acute lymphocytic leukemia 1)
- etsrp (ETS1-related protein)
